Organism: Homo sapiens
Source: MSigDB 2026.2.Hs, BioCarta pathways

Members (10):
- ANP32A (acidic nuclear phosphoprotein 32 family member A)
- APEX1 (apurinic/apyrimidinic endodeoxyribonuclease 1)
- CREBBP (CREB binding lysine acetyltransferase)
- DFFA (DNA fragmentation factor subunit alpha)
- DFFB (DNA fragmentation factor subunit beta)
- GZMA (granzyme A)
- GZMB (granzyme B)
- HMGB2 (high mobility group box 2)
- PRF1 (perforin 1)
- SET (SET nuclear proto-oncogene)

Gene list: BIOCARTA_SET_PATHWAY
Granzyme A mediated Apoptosis Pathway. One mechanism used by cytotoxic T cells to kill tumor cells and virus-infected cells is the release of perforin and granzyme proteins. Perforin proteins form pores in the membranes of the attacked cell, allowing the entry of Granzyme A and Granzyme B. Granzyme B induces caspase activation and cleavage of factors like ICAD, releasing DFF40 to fragment DNA, one of the hallmarks of apoptotic cell death. Granzyme A is also an abundant granzyme released by cytotoxic T cells and is important in cytotoxic T cell induced apoptosis, activating caspase independent pathways. Once in a cell, Granzyme A activates DNA nicking by the recently identified DNAse NM23-H1, a tumor suppressor gene product whose expression is reduced in transformed, metastatic cells. The previous identification of NM23-H1 as a tumor suppressor indicates that its DNAse activity plays an important role in immune surveillance to prevent cancer through the induction of tumor cell apoptosis. The activation of NM23-H1 occurs indirectly, through the cleavage of proteins that inhibit NM23-H1 in the SET complex, which includes SET, Ape1, pp32 and HMG2. SET is a substrate for the Granzyme A protease, and SET cleavage relieves NM23-H1 inhibition to cause apoptotic DNA degradation. In addition to inhibiting NM23-H1, SET has nucleosome assembly activity and also may help the interaction of transcriptional regulation with chromatin structure by interacting with the transcriptional coactivator CBP. The targets of Granzyme A found in the SET complex also have other important functions. Ape1 repairs oxidative DNA damage, reduces transcription factors involved in immediate early responses, and its cleavage by Granzyme A may contribute to DNA degradation and apoptosis. HMG2 is an acidic chromatin-associated protein that bends DNA, alters chromatin structure and alters the accessibility of genes for transcription. In addition to acting as a nucleosome assembly factor and an inhibitor of NM23-H1, SET inhibits DNA and histone methylation by the CBP transcriptional coactivator. The tumor suppressor pp32 is not cleaved by Granzyme A but is part of the SET complex. Other targets of Granzyme A include nuclear lamins responsible for maintaining nuclear structure and histones, the basic building blocks of chromatin structure. The common involvement of the proteins of the SET complex in chromatin structure and DNA repair suggest that they work together to protect chromatin and DNA structure and that inactivation of the complex contributes to apoptosis by blocking the maintenance of DNA and chromatin structural integrity.
